antigen processing and presentation of endogenous peptide antigen via MHC class Ib via ER pathway, TAP-dependent
Rattus norvegicus, Gene Ontology annotations

The process in which an antigen-presenting cell expresses a peptide antigen of endogenous origin on its cell surface in association with an MHC class Ib protein complex following intracellular transport via a TAP (transporter associated with antigen processing) pathway. The peptide is typically a fragment of a larger endogenous protein which has been degraded within the cell and is dependent on TAP transport from the cytosol to ER for association with the MHC class Ib molecule. Class Ib here refers to non-classical class I molecules, such as those of the HLA-E gene family.

Identifier: GO:0002489
Synonyms: endogenous peptide antigen processing and presentation via MHC class Ib via ER pathway, TAP-dependent; TAP-dependent antigen processing and presentation of endogenous peptide antigen via MHC class Ib via ER pathway; TAP-dependent endogenous peptide antigen processing and presentation via MHC class Ib via ER pathway
Parent terms: is a antigen processing and presentation of endogenous peptide antigen via MHC class Ib via ER pathway
Aspect: biological process
Evidence codes: ISO sequence orthology

Genes annotated directly (2):
- RT1-A2 (RT1 class Ia, locus A2): acts upstream of or within, ISO
- Tap2 (transporter 2, ATP binding cassette subfamily B member): acts upstream of or within, ISO | involved in, ISO
